Organism: Mus musculus
Source: RegNetwork

Targets (22):
- Actl6a (actin-like 6A)
- Actl6b (actin-like 6B)
- Arid1a (AT-rich interaction domain 1A)
- Arid1b (AT-rich interaction domain 1B)
- Baz1b (bromodomain adjacent to zinc finger domain, 1B)
- Chaf1a (chromatin assembly factor 1, subunit A)
- Esrrb (estrogen related receptor, beta)
- Phf10 (PHD finger protein 10)
- Runx1 (runt related transcription factor 1)
- Sall4 (spalt like transcription factor 4)
- Smarca2 (SWI/SNF related BAF chromatin remodeling complex subunit ATPase 2)
- Smarca4 (SWI/SNF related, matrix associated, actin dependent regulator of chromatin, subfamily a, member 4)
- Smarcb1 (SWI/SNF related BAF chromatin remodeling complex subunit B1)
- Smarcc1 (SWI/SNF related BAF chromatin remodeling complex subunit C1)
- Smarcc2 (SWI/SNF related BAF chromatin remodeling complex subunit C2)
- Smarcd2 (SWI/SNF related BAF chromatin remodeling complex subunit D2)
- Smarcd3 (SWI/SNF related BAF chromatin remodeling complex subunit D3)
- Smarce1 (SWI/SNF related BAF chromatin remodeling complex subunit E1)
- Tbx1 (T-box 1)
- Tfcp2l1 (transcription factor CP2-like 1)
- Top2b (topoisomerase (DNA) II beta)
- Trp53 (transformation related protein 53)

Regulator: Smarcd1 (SWI/SNF related BAF chromatin remodeling complex subunit D1)
